Organism: Homo sapiens
Source: Enrichr library Rummagene transcription factors
Set type: gene sets mined from supplementary tables of open-access papers
Resource: https://rummagene.com/

Genes (13):
- F5 (coagulation factor V)
- F7 (coagulation factor VII)
- C5 (complement C5)
- TWF1 (twinfilin actin binding protein 1)
- MAB21L3 (mab-21 like 3)
- ATP5PF (ATP synthase peripheral stalk subunit F6)
- SEMA4D (semaphorin 4D)
- C7 (complement C7)
- ACKR2 (atypical chemokine receptor 2)
- NDUFA2 (NADH:ubiquinone oxidoreductase subunit A2)
- ARHGEF15 (Rho guanine nucleotide exchange factor 15)
- CD80 (CD80 molecule)
- C6 (complement C6)

Gene set: PMC8668915-41598 2021 3468 MOESM4 ESM.xlsx-Raw Data Nr3c2 MR-Raw Data Obtained From Real Time PCR NR3C2
Study: PMC8668915
